# Cadmium Poisoning

Organism: Homo sapiens
Source: Rat Genome Database disease ontology annotations
Evidence codes: EXP inferred from experiment; ISO sequence orthology

Poisoning occurring after exposure to cadmium compounds or fumes. It may cause gastrointestinal syndromes, anemia, or pneumonitis.

Genes annotated directly (12):
- ADA (adenosine deaminase): treatment, ISO PMID:27491636
- GSR (glutathione-disulfide reductase): treatment, ISO PMID:24200859
- IL6 (interleukin 6): ISO PMID:19462680
- GPX4 (glutathione peroxidase 4): EXP from CTD PMID:20643113
- SELENOP (selenoprotein P): EXP from CTD PMID:20643113
- NUDT1 (nudix hydrolase 1): ISO PMID:11817101
- ENPP2 (ectonucleotide pyrophosphatase/phosphodiesterase 2): ISO PMID:24361405
- GPX1 (glutathione peroxidase 1): treatment, ISO PMID:24954678
- CPA1 (carboxypeptidase A1): ISO PMID:15865404
- MT3 (metallothionein 3): ISO PMID:20371971
- ACHE (acetylcholinesterase (Yt blood group)): treatment, ISO PMID:27491636
- HTT (huntingtin): EXP from CTD PMID:19845833

Identifier: DOID:9001191
Synonyms: Itai Itai
Parent terms: is a Poisoning
